Organism: Homo sapiens
Source: Harmonizome dataset Pathway Commons Protein-Protein Interactions
Set type: interacting protein
Association: protein-protein associations from low-throughput or high-throughput protein-protein interaction data
Measurement: association by data aggregation

Genes (5):
- RTN4 (reticulon 4)
- MAP4K4 (mitogen-activated protein kinase kinase kinase kinase 4)
- UBC (ubiquitin C)
- TMED9 (transmembrane p24 trafficking protein 9)
- TMED2 (transmembrane p24 trafficking protein 2)

Set: ATL1
atlastin GTPase 1. The protein encoded by this gene is a GTPase and a Golgi body transmembrane protein. The encoded protein can form a homotetramer and has been shown to interact with spastin and with mitogen-activated protein kinase kinase kinase kinase 4. This protein may be involved in axonal maintenance as evidenced by the fact that defects in this gene are a cause of spastic paraplegia type 3. Three transcript variants encoding two different isoforms have been found for this gene. [provided by RefSeq, Jul 2008] (NCBI Entrez Gene Database, 51062)
Link: http://www.ncbi.nlm.nih.gov/gene/51062
